# Compensated cirrhosis

Organism: Homo sapiens
Source: DisGeNET, all sources
Class: Disease or Syndrome

Score below 0.1, mostly text-mined (23):
- IFNL3 (interferon lambda 3)
- ALB (albumin)
- AFP (alpha fetoprotein)
- ASGR1 (asialoglycoprotein receptor 1)
- FBL (fibrillarin rRNA 2'-O-methyltransferase)
- IFNA1 (interferon alpha 1)
- IFNA13 (interferon alpha 13)
- ITPA (inosine triphosphatase)
- PAEP (progestagen associated endometrial protein)
- SIGLEC1 (sialic acid binding Ig like lectin 1)
- THPO (thrombopoietin)
- TNF (tumor necrosis factor)
- TRIO (trio Rho guanine nucleotide exchange factor)
- PDE5A (phosphodiesterase 5A)
- RAPGEF5 (Rap guanine nucleotide exchange factor 5)
- FGF19 (fibroblast growth factor 19)
- GP6 (glycoprotein VI platelet)
- GOLM1 (golgi membrane protein 1)
- NOD2 (nucleotide binding oligomerization domain containing 2)
- BOC (BOC cell adhesion associated, oncogene regulated)
- SERPINA13P (serpin family A member 13, pseudogene)
- SMIM10L2A (small integral membrane protein 10 like 2A)
- SMIM10L2B (small integral membrane protein 10 like 2B)

UMLS: C1608426
